# Congenital Clubfoot

Organism: Homo sapiens
Source: Harmonizome dataset DisGeNET Gene-Disease Associations
Set type: disease
Association: gene-disease associations curated from genetic association studies
Measurement: genetic association by data aggregation from genome-wide association and other genetic association studies

Genes (280):
ACTA1, ADGRG6, AKR1C1, ALDH18A1, ALG12, ALG3, ALG8, AMER1, ANK1, AP4E1, AP4M1, AP4S1, ARHGAP31, ARID1A, ARSI, ARVCF, ATAD1, ATP6V0A2, ATP6V1A, ATP6V1E1, ATRX, B3GALT6, B3GAT3, B9D1, BCL2,
BICD2, BIN1, BLTP1, BMPER, BMPR1B, BRIP1, BRPF1, C12orf57, CAND2, CANT1, CASP10, CC2D2A, CCBE1, CCDC47, CDK13, CEP55, CHMP1A, CHN1, CHRM3, CHRNG, CHST14, CHST3, CILP2, COG1, COG4,
COG8, COL1A1, COL25A1, COL2A1, COL3A1, COL5A1, COL6A1, COL6A2, COL6A3, COL9A1, COLQ, COMT, CPLX1, CRIPT, CRLF1, CTBP1, CTDP1, CTH, CXCL12, CXCR4, DARS2, DCHS1, DES, DHCR7, DONSON,
DPYS, DSE, DST, EBP, EED, EIF2S3, EIF4A3, ERCC5, ERGIC1, EVC, EVC2, EXOC6B, EZH2, FARS2, FASN, FAT4, FBN1, FBXO7, FGD4, FGFRL1, FKBP10, FKBP8, FLNA, FLNB, FOXG1,
FRAS1, FUZ, GAN, GCH1, GDAP1, GDF5, GH1, GLE1, GLI3, GNPTAB, GP1BB, GPC3, GPC4, GPX4, GRIP1, GSC, GTPBP2, GUSB, H1-4, HACD1, HADHA, HADHB, HBA1, HBA2, HIRA,
HOXA9, HOXC11, HOXC12, HOXD10, HOXD12, HOXD13, HRAS, HSD17B4, HSPB1, HSPG2, IFIH1, IGHMBP2, IHH, INPP5E, IRF6, ITGA7, ITGA8, JMJD1C, JPH1, KAT6B, KDM5C, KY, KYNU, L1CAM, LAMB2,
LETM1, LGI4, LIFR, LIMS2, LMX1B, MAFB, MAP3K20, MAP3K7, MCTP2, MED13L, MEGF10, MEGF8, MFSD2A, MSTN, MSX1, MTHFR, MTMR2, MTRFR, MUSK, MYBPC1, MYH14, MYH2, MYH3, MYH8, MYL2,
MYMK, NACA2, NALCN, NAT2, NCOR2, NDE1, NECTIN1, NEK8, NEK9, NELFA, NOTCH2, NSD1, NSD2, OFD1, ORC1, ORC6, OTUD6B, PEX1, PEX2, PEX26, PEX5, PI4KA, PIEZO2, PITX1, PLEKHG5,
PLOD1, PLOD2, PLOD3, PLXND1, POMT1, PRL, PRUNE1, PTRH2, RAB11B, RAB23, RAB3GAP2, RBBP8, RBM10, RECQL4, RET, REV3L, RFLNA, RREB1, RUSC2, RYR1, SAMD9, SATB2, SBF2, SCARF2, SCYL1,
SEC24C, SELENON, SETBP1, SF3B4, SH3PXD2B, SHROOM4, SLC25A19, SLC26A2, SLC35A2, SLC6A9, SMN1, SMN2, SMOC1, SMS, SNCA, SNX14, SOX9, SPEG, STAC3, SUZ12, SYNE1, TAFAZZIN, TBC1D23, TBC1D24, TBX1,
TBX15, TBX4, TCIRG1, TCTN2, TGDS, TGFBI, TGFBR1, TGFBR2, TH, TNNI2, TNNT3, TP63, TPM1, TPM2, TPM3, TRAIP, TRIM2, TRPS1, TRPV4, TTN, UFD1, USP8, VANGL1, WDR73, WNT7A,
ZC4H2, ZFYVE27, ZNF148, ZNF664, ZSWIM6

Link: https://www.disgenet.org/browser/0/1/0/C0009081
